Organism: Homo sapiens
Source: Gene Ontology annotations
Aspect: biological process
Evidence codes: EXP inferred from experiment; IDA direct assay; IEA electronic annotation; IEP expression pattern; IGI genetic interaction; IMP mutant phenotype; ISS sequence or structural similarity

Genes annotated directly (45):
- RBX1 (ring-box 1): involved in, EXP PMID:22118460; ISS; IEA
- NEDD4 (NEDD4 E3 ubiquitin protein ligase): involved in, IMP PMID:17996703
- RUVBL2 (RuvB like AAA ATPase 2): involved in, IMP PMID:18026119
- MAPK13 (mitogen-activated protein kinase 13): involved in, IDA PMID:9218798
- DHX36 (DEAH-box helicase 36): involved in, IMP PMID:27940037
- COPS9 (COP9 signalosome subunit 9): involved in, IDA PMID:26456823
- NPM1 (nucleophosmin 1): involved in, IDA PMID:19160485
- TMEM161A (transmembrane protein 161A): involved in, IDA PMID:16551573
- FBXW7 (F-box and WD repeat domain containing 7): involved in, IDA PMID:17873522
- USP28 (ubiquitin specific peptidase 28): involved in, IDA PMID:17873522
- NOC2L (NOC2 like nucleolar associated transcriptional repressor): involved in, IDA PMID:20959462
- EIF2S1 (eukaryotic translation initiation factor 2 subunit alpha): involved in, ISS; IEA
- CASP9 (caspase 9): involved in, IDA PMID:15657060
- INO80 (INO80 complex ATPase subunit): involved in, IMP PMID:18026119
- RHBDD1 (rhomboid domain containing 1): involved in, ISS; IEA
- N4BP1 (NEDD4 binding protein 1): involved in, IMP PMID:17592138; IEA
- POLK (DNA polymerase kappa): involved in, IDA PMID:28297716
- PARP1 (poly(ADP-ribose) polymerase 1): involved in, IMP PMID:24289924
- YY1 (YY1 transcription factor): involved in, IMP PMID:18026119
- RHNO1 (RAD9-HUS1-RAD1 interacting nuclear orphan 1): involved in, IDA PMID:21659603
- TP53 (tumor protein p53): involved in, IDA PMID:16213212
- ATR (ATR checkpoint kinase): involved in, IMP PMID:9925639
- BAK1 (BCL2 antagonist/killer 1): involved in, IMP PMID:15901672; ISS; IEA
- AURKB (aurora kinase B): involved in, IDA PMID:20959462
- SMPD1 (sphingomyelin phosphodiesterase 1): involved in, IDA PMID:17303575
- PRKCD (protein kinase C delta): involved in, IDA PMID:17303575
- TAF1 (TATA-box binding protein associated factor 1): involved in, IDA (causally upstream of cellular response to ATP) PMID:24289924
- SDE2 (spliceosome associated SDE2): involved in, IDA PMID:27906959
- EIF2AK4 (eukaryotic translation initiation factor 2 alpha kinase 4): involved in, ISS
- DDB2 (damage specific DNA binding protein 2): involved in, EXP PMID:22118460; ISS; IEA
- KDM1A (lysine demethylase 1A): acts upstream of or within, IDA PMID:24217620
- ATF4 (activating transcription factor 4): involved in, ISS
- NSMCE3 (NSE3 component of SMC5/6 complex): involved in, IMP PMID:27427983
- PCNA (proliferating cell nuclear antigen): involved in, IEA
- MYC (MYC proto-oncogene, bHLH transcription factor): involved in, IEP PMID:17873522
- ZBTB1 (zinc finger and BTB domain containing 1): involved in, IMP PMID:24657165
- CUL4A (cullin 4A): involved in, EXP PMID:22118460; IEA
- METTL3 (methyltransferase 3, N6-adenosine-methyltransferase complex catalytic subunit): involved in, IDA PMID:28297716
- ERCC4 (ERCC excision repair 4, endonuclease catalytic subunit): involved in, IGI with TERF2 PMID:17055345; IDA PMID:32034146
- RPL26 (ribosomal protein L26): involved in, IMP PMID:16213212
- PTPRK (protein tyrosine phosphatase receptor type K): involved in, IDA PMID:16849327
- CUL4B (cullin 4B): involved in, ISS; IEA
- TRIAP1 (TP53 regulated inhibitor of apoptosis 1): involved in, IDA PMID:15735003
- AQP1 (aquaporin 1 (Colton blood group)): involved in, IDA PMID:19424603
- DDB1 (damage specific DNA binding protein 1): involved in, EXP PMID:22118460; ISS; IEA

Complexes and other annotated entities (2):
- CRL4-DDB2 E3 ubiquitin ligase complex, CUL4A variant: involved in, EXP PMID:22118460
- CRL4-DDB2 E3 ubiquitin ligase complex, CUL4B variant: involved in, ISS

Further genes annotated to more specific terms (33):
POLD3 MAPK11 MMP3 MAPK14 PPID CRIP1 MME ST20 MDM2 XPA NLRP1 XPC DSG1 CDKN1A H2AC25 TIMP1 ACTR5 CERS1 STK11 OPN3 HYAL2 OPN5 MC1R MMP9 ERCC1
SIRT1 MMP1 HYAL3 MMP2 OPN1SW MAP3K20 HYAL1 MFAP4

GO term: cellular response to UV
Any process that results in a change in state or activity of a cell (in terms of movement, secretion, enzyme production, gene expression, etc.) as a result of an ultraviolet radiation (UV light) stimulus. Ultraviolet radiation is electromagnetic radiation with a wavelength in the range of 10 to 380 nanometers.
Identifier: GO:0034644
Synonyms: cellular response to ultraviolet light stimulus; cellular response to ultraviolet radiation stimulus; cellular response to UV light stimulus; cellular response to UV radiation stimulus
Parent terms: is a response to UV; is a cellular response to light stimulus
Child terms with annotated genes: phototransduction, UV (1); UV-damage excision repair (12); cellular response to UV-A (11); cellular response to UV-B (13); cellular response to UV-C (2); regulation of mRNA stability involved in cellular response to UV (1); regulation of translation involved in cellular response to UV (1)
